# microspike

Organism: Homo sapiens
Source: Harmonizome dataset COMPARTMENTS Text-mining Protein Localization Evidence Scores
Set type: cellular component
Association: protein-cellular component associations from automated text-mining of biomedical literature
Measurement: association by text-mining

A dynamic, actin-rich projection extending from the surface of a migrating animal cell. (Gene Ontology, GO_0044393)

Genes (93):
- FSCN1 (fascin actin-bundling protein 1)
- CDC42 (cell division cycle 42)
- FSCN3 (fascin actin-bundling protein 3)
- FSCN2 (fascin actin-bundling protein 2, retinal)
- RALGPS2 (Ral GEF with PH domain and SH3 binding motif 2)
- WASF2 (WASP family member 2)
- THBS1 (thrombospondin 1)
- RAC3 (Rac family small GTPase 3)
- RAC1 (Rac family small GTPase 1)
- FN1 (fibronectin 1)
- WASF3 (WASP family member 3)
- AKT1 (AKT serine/threonine kinase 1)
- PLEK (pleckstrin)
- FGD3 (FYVE, RhoGEF and PH domain containing 3)
- FGD4 (FYVE, RhoGEF and PH domain containing 4)
- MCF2 (MCF.2 cell line derived transforming sequence)
- LGALS8 (galectin 8)
- PLS1 (plastin 1)
- CDC42EP4 (CDC42 effector protein 4)
- ARHGEF3 (Rho guanine nucleotide exchange factor 3)
- EVL (Enah/Vasp-like)
- PFN1 (profilin 1)
- NGF (nerve growth factor)
- EZR (ezrin)
- ARHGEF17 (Rho guanine nucleotide exchange factor 17)
- MKLN1 (muskelin 1)
- VCL (vinculin)
- DBN1 (drebrin 1)
- PAK1 (p21 (RAC1) activated kinase 1)
- WAS (WASP actin nucleation promoting factor)
- TRIP10 (thyroid hormone receptor interactor 10)
- PALM (paralemmin)
- VASP (vasodilator stimulated phosphoprotein)
- RAPGEF1 (Rap guanine nucleotide exchange factor 1)
- MSN (moesin)
- ARHGEF25 (Rho guanine nucleotide exchange factor 25)
- ICOSLG (inducible T cell costimulator ligand)
- PFN4 (profilin family member 4)
- MYOC (myocilin)
- RAC2 (Rac family small GTPase 2)
- PKN1 (protein kinase N1)
- CHN1 (chimerin 1)
- ITGB5 (integrin subunit beta 5)
- PFN2 (profilin 2)
- RAB5C (RAB5C, member RAS oncogene family)
- PAK3 (p21 (RAC1) activated kinase 3)
- FGD1 (FYVE, RhoGEF and PH domain containing 1)
- VAV1 (vav guanine nucleotide exchange factor 1)
- CLNS1A (chloride nucleotide-sensitive channel 1A)
- PACSIN2 (protein kinase C and casein kinase substrate in neurons 2)
- GRB2 (growth factor receptor bound protein 2)
- TIAM1 (TIAM Rac1 associated GEF 1)
- PXN (paxillin)
- DNM2 (dynamin 2)
- CSPG4 (chondroitin sulfate proteoglycan 4)
- SHD (Src homology 2 domain containing transforming protein D)
- MTSS1 (MTSS I-BAR domain containing 1)
- TPM1 (tropomyosin 1)
- MAP3K7 (mitogen-activated protein kinase kinase kinase 7)
- TEK (TEK receptor tyrosine kinase)
- IQGAP1 (IQ motif containing GTPase activating protein 1)
- NBPF1 (NBPF member 1)
- VAV3 (vav guanine nucleotide exchange factor 3)
- SLC8A2 (solute carrier family 8 member A2)
- PLS3 (plastin 3)
- SEBOX (SEBOX homeobox)
- RDX (radixin)
- SDC3 (syndecan 3)
- CRK (CRK proto-oncogene, adaptor protein)
- LIM2 (lens intrinsic membrane protein 2)
- RAP1GAP (RAP1 GTPase activating protein)
- LIF (LIF interleukin 6 family cytokine)
- THBS4 (thrombospondin 4)
- RASD1 (ras related dexamethasone induced 1)
- EPB41 (erythrocyte membrane protein band 4.1)
- ITGA5 (integrin subunit alpha 5)
- FRS2 (fibroblast growth factor receptor substrate 2)
- APOLD1 (apolipoprotein L domain containing 1)
- SRC (SRC proto-oncogene, non-receptor tyrosine kinase)
- MARCKS (myristoylated alanine rich protein kinase C substrate)
- VAV2 (vav guanine nucleotide exchange factor 2)
- SDC2 (syndecan 2)
- ITGA4 (integrin subunit alpha 4)
- MYO1B (myosin IB)
- CCL19 (C-C motif chemokine ligand 19)
- GAP43 (growth associated protein 43)
- WASL (WASP like actin nucleation promoting factor)
- IGF1R (insulin like growth factor 1 receptor)
- MYO10 (myosin X)
- BAIAP2 (BAR/IMD domain containing adaptor protein 2)
- PDC (phosducin)
- RFX1 (regulatory factor X1)
- AKAP1 (A-kinase anchoring protein 1)
